microRNA set: ITM2B
Species: Homo sapiens
Database: miEAA, NPInter precursor

microRNAs (2):
hsa-mir-320a, hsa-mir-99a
